Organism: Arabidopsis thaliana
Source: Gene Ontology annotations
Aspect: biological process
Evidence codes: IGI genetic interaction

Genes annotated directly (1):
- AT5G25440 (Protein kinase superfamily protein): acts upstream of or within, IGI with AT3G57750, AT5G11410 PMID:30947022

Further genes annotated to more specific terms (63):
- ADF4 (actin depolymerizing factor 4)
- APK1A (Protein kinase superfamily protein)
- ARSK1 (root-specific kinase 1)
- AT1G06135 (uncharacterized protein)
- AT1G11960 (ERD (early-responsive to dehydration stress) family protein)
- AT1G61590 (Protein kinase superfamily protein)
- AT1G72540 (Protein kinase superfamily protein)
- AT2G07180 (Protein kinase superfamily protein)
- AT2G31345 (uncharacterized protein)
- AT2G45180 (Bifunctional inhibitor/lipid-transfer protein/seed storage 2S albumin superfamily protein)
- AT3G01300 (Protein kinase superfamily protein)
- AT3G09830 (Protein kinase superfamily protein)
- AT3G22600 (Bifunctional inhibitor/lipid-transfer protein/seed storage 2S albumin superfamily protein)
- AT3G28690 (Protein kinase superfamily protein)
- AT3G45430 (Concanavalin A-like lectin protein kinase family protein)
- AT3G51570 (Disease resistance protein (TIR-NBS-LRR class) family)
- AT4G19530 (disease resistance protein (TIR-NBS-LRR class) family)
- AT5G01020 (Protein kinase superfamily protein)
- AT5G03320 (Protein kinase superfamily protein)
- AT5G11400 (Protein kinase superfamily protein)
- AT5G11410 (Protein kinase superfamily protein)
- AT5G15080 (Protein kinase superfamily protein)
- AT5G35580 (Protein kinase superfamily protein)
- AT5G45060 (Disease resistance protein (TIR-NBS-LRR class) family)
- AT5G56460 (Protein kinase superfamily protein)
- AT5G65600 (Concanavalin A-like lectin protein kinase family protein)
- ATERDJ3B (DNAJ heat shock family protein)
- BIK1 (botrytis-induced kinase1)
- CERK1 (chitin elicitor receptor kinase 1)
- CHIA (chitinase A)
- CST (Protein kinase superfamily protein)
- EFR (EF-TU receptor)
- FLS2
- GSL05 (glucan synthase-like 5)
- IDD4 (indeterminate(ID)-domain 4)
- Kin3 (Protein kinase superfamily protein)
- LECRKA4.1 (lectin receptor kinase a4.1)
- LYK3 (protein kinase family protein / peptidoglycan-binding LysM domain-containing protein)
- MAP3KA (mitogen-activated protein kinase kinase kinase 3)
- MAPKKK5 (mitogen-activated protein kinase kinase kinase 5)
- MKS1 (MAP kinase substrate 1)
- MOS2 (D111/G-patch domain-containing protein)
- NAK (Protein kinase superfamily protein)
- NUDT7 (MutT/nudix family protein)
- PBL1 (PBS1-like 1)
- PBS1 (Protein kinase superfamily protein)
- PEN3
- PK1B (protein kinase 1B)
- PRXCA (peroxidase CA)
- PRXCB (peroxidase CB)
- RIPK (Protein kinase superfamily protein)
- RLP18 (miscRNA)
- RLP23 (receptor like protein 23)
- RLP42 (receptor like protein 42)
- RPP1 (Disease resistance protein (TIR-NBS-LRR class) family)
- RPS2
- RPS4 (Disease resistance protein (TIR-NBS-LRR class) family)
- RPS5 (Disease resistance protein (CC-NBS-LRR class) family)
- SAR3 (SUPPRESSOR OF AUXIN RESISTANCE 3)
- SD1-29 (S-domain-1 29)
- SDF2 (stromal cell-derived factor 2-like protein precursor)
- SIZ1 (DNA-binding protein with MIZ/SP-RING zinc finger, PHD-finger and SAP domain-containing protein)
- TTR1 (Disease resistance protein (TIR-NBS-LRR class))

GO term: immune response-activating signaling pathway
The series of molecular signals generated by a ligand binding to its receptor that lead to the activation or perpetuation of an immune response.
Identifier: GO:0002757
Synonyms: immune response-activating signal transduction
Parent terms: is a activation of immune response; is a immune response-regulating signaling pathway
Child terms with annotated genes: immune response-activating cell surface receptor signaling pathway (5); innate immune response-activating signaling pathway (64)
